Erythroid cell, Bone marrow
Mus musculus, CellMarker 2.0

Cell Ontology: CL:0000232
Papers: Population snapshots predict early haematopoietic and erythroid hierarchies. Nature 2018 (PMID 29466336) | Type-I collagen produced by distinct fibroblast lineages reveals specific function during embryogenesis and Osteogenesis Imperfecta. Nature communications 2021 (PMID 34893625)
Tissue: Bone marrow
Condition: normal

Marker genes (11):
- Alad (aminolevulinate, delta-, dehydratase): single-cell sequencing (PMID 29466336)
- Alas2 (aminolevulinic acid synthase 2, erythroid): single-cell sequencing (PMID 29466336)
- Bpgm (2,3-bisphosphoglycerate mutase): single-cell sequencing (PMID 29466336)
- Ca2 (carbonic anhydrase 2): single-cell sequencing (PMID 29466336)
- Cpox (coproporphyrinogen oxidase): single-cell sequencing (PMID 29466336)
- Hba-a1 (hemoglobin alpha, adult chain 1): single-cell sequencing (PMID 29466336)
- Hba-a2 (hemoglobin alpha, adult chain 2): single-cell sequencing (PMID 29466336)
- Hbb-bt (hemoglobin, beta adult t chain): single-cell sequencing (PMID 29466336)
- Ly76 (lymphocyte antigen 76): experiment (PMID 34893625)
- Rhd (Rh blood group, D antigen): single-cell sequencing (PMID 29466336)
- Tfrc (transferrin receptor): reported as CD71; experiment (PMID 34893625); single-cell sequencing (PMID 29466336)
